PRDM2 (PR/SET domain 2)
Homo sapiens, ChEA3 tissue library, osteoblast

Content: genes co-expressed with the factor in samples of this tissue

Co-expressed genes (300):
ZMYND11, CAMKK2, ATXN1L, FAM120A, PTPN21, ZNF532, TMEM43, BACE1, EIF4G3, TFCP2, HGSNAT, UTP14C, PDPK1, KLHL20, ATF7, KDM1B, MTF1, GPATCH8, SYNJ1, ZNF41, HIPK1, SEC24B, NFE2L2, PABIR1, OTUD4,
ATRN, UBQLN2, HSPG2, WASF2, BCL9, SPEN, ELMO2, YAP1, ZNF827, KIAA0232, AMMECR1L, MORC2, CRTC3, MPHOSPH8, COL1A1, CDC42BPB, ANO6, ZFP69, USP47, RPRD2, RHBDD1, MIA3, PAFAH1B1, HIVEP1, GSPT2,
FSTL1, SPECC1L, TAF1, DICER1, ANKRD11, CYB561D1, GPR107, PUM1, ZNF25, GCC1, MTDH, ZNF146, KMT5B, PHF2, CAMSAP2, SEC63, ALDH1L2, TNRC6A, IGF1R, VPS26B, DPY19L3, TEAD1, SETD2, PRRC2C, KLHDC10,
ARMCX2, SEC24D, ZNF134, NCOA6, VPS36, RNF216, NIPBL, KBTBD7, FOXJ2, N4BP1, YY2, TMEM168, PUM2, ZNF30, ARHGEF10, AKT3, KMT2D, ZDHHC5, MARVELD1, ZNF507, CTTNBP2NL, ZBED3, EP300, CLCC1, LATS1,
WIZ, KIF1B, FAM120B, SKI, RBAK, SSH1, SLC38A1, BICRAL, ZNF155, MBTPS2, INO80, KLHL42, AC068279.3, NSD3, ZNF582, PRKACB, SETD5, LPGAT1, MOSMO, HEATR5A, RC3H2, FBXO11, FHIP2A, PABPC5, SLC37A3,
JRKL, ENTPD4, STIMATE, ARID1A, KAZN, ELP1, NEMF, ATP8B2, RALGAPB, MAP4K5, TASOR2, C22orf23, WDR82, TM9SF3, AMER1, ACVR1, FZD7, CCDC47, GOLIM4, APP, IKZF4, SLC1A4, ARHGEF7, IL17RB, ROCK2,
PTPRA, GSK3B, DIXDC1, KAT6A, PPIC, R3HDM2, ADAMTS2, DLG3, FAN1, PHF8, KLF6, PIP4K2B, ZNF260, NLRX1, EFCAB14, NAP1L3, WASL, WASF1, CUX1, ZNF607, ATXN7L3B, FKBP15, ANKRD50, RNF146, FKTN,
PIWIL4, ROCK1, MAP9, AADAT, CREBBP, SOS1, FBXO30, MTMR9, TRPA1, HMG20A, PARVA, PLEKHA8, MSRB3, TET3, MAN1A2, TMCC1, TMEM248, ZNF112, TRMT13, GPX8, ATP11A, MTCL2, SPARC, LHX4, ZNF182,
TMEM184C, WWC3, FYRD1, PRKAB2, RP11-835E18.4, RAB14, TADA2B, TSTD2, MFAP3, SSPN, MTPN, EXD2, ELMOD2, DUSP16, HEMK2, TIMP2, TMEM260, EDEM3, SDC2, ADSS2, DLG5, GAREM1, DAGLA, MAPK1, SUSD6,
ZNF594, WAC, SOS2, RAB5B, KLF13, NOL8, KRAS, ENTPD5, ERBB2, ZNF137P, BTBD7, DLGAP4, COG5, SMURF1, ARHGAP42, ZFTA, ANKH, TRAPPC11, BMPR2, PSAT1, ARHGEF2, NCOR1, SLC45A4, ATP2A2, SNX19,
ATXN1, ENOX2, TMEM117, SYPL1, UBP1, FCF1P2, FNBP1, UBE2Q1, MUM1, CCN2, RIMOC1, ZNF34, RBFOX2, WIPF1, DDI2, SLC36A1, ZSCAN21, VN1R83P, RAB7B, MMP16, WIPF2, PCDHGB7, CRIPAK, ARHGAP35, ANKRD13B,
ZNF362, GPCPD1, DESI2, PEAK1, SLC7A6, NAPEPLD, ZNF248, AKAP1, TGOLN2, CCDC174, OS9, ZNF615, TMX3, RAB6A, BMP1, TMEM167B, MBLAC2, WDR47, ATP5PBP5, FERMT2, HS6ST1, SOX6, LMBRD1, CROT, MARF1
